increased bone ossification
Rattus norvegicus, Rat Genome Database, Mammalian Phenotype annotations

increase  in the formation of bone or of a bony substance, or the conversion of fibrous tissue or of cartilage into bone or a bony substance

Identifier: MP:0020039
Parent terms: is a abnormal bone ossification

Genes whose perturbation gives this phenotype (1):
- Mkx (mohawk homeobox): PMID:27370800
